Arf2
Mus musculus, miEAA, NPInter mature

microRNAs (6):
- mmu-miR-1953
- mmu-miR-483-3p
- mmu-miR-335-3p
- mmu-miR-879-3p
- mmu-miR-343
- mmu-miR-1952
